# negative regulation of protein kinase activity

Organism: Macaca mulatta
Source: Gene Ontology annotations
Aspect: biological process
Evidence codes: ISS sequence or structural similarity

Any process that stops, prevents, or reduces the frequency, rate or extent of protein kinase activity.

Genes annotated directly (2):
- PPIA (peptidylprolyl isomerase A): involved in, ISS
- THY1 (Thy-1 cell surface antigen): involved in, ISS

Further genes annotated to more specific terms (3):
- AIDA (axin interactor, dorsalization associated)
- ADIPOQ (adiponectin, C1Q and collagen domain containing)
- ERRFI1 (ERBB receptor feedback inhibitor 1)

Identifier: GO:0006469
Synonyms: down regulation of protein kinase activity; down-regulation of protein kinase activity; downregulation of protein kinase activity
Parent terms: is a negative regulation of protein phosphorylation; is a negative regulation of kinase activity; is a regulation of protein kinase activity
Child terms with annotated genes: negative regulation of protein tyrosine kinase activity (1); negative regulation of protein serine/threonine kinase activity (2)
